# Tsc22d2

Organism: Mus musculus
Source: miEAA, miRTarBase mature

microRNAs (2):
mmu-miR-181a-5p mmu-miR-425-5p
